# SULT1E1

Organism: Homo sapiens
Source: miEAA, miRTarBase mature

microRNAs (2):
hsa-miR-124-3p, hsa-miR-199a-5p
